endothelial cell of bladder, urinary bladder
Homo sapiens, Human Reference Atlas ASCT+B tables

Located in: urinary bladder vasculature
Organ: urinary bladder

Gene markers (3):
CLDN5 PECAM1 SELE
